# regulation of epithelial cell differentiation involved in kidney development

Organism: Homo sapiens
Source: Harmonizome dataset GO Biological Process Annotations
Set type: biological process
Association: gene-biological process associations from curated gene annotations
Measurement: association by literature curation

Any process that modulates the frequency, rate or extent of epithelial cell differentiation involved in kidney development. (Gene Ontology, GO_2000696)

Genes (16):
ADIPOQ, CD24, CTNNB1, FAT4, GATA3, IFNG, LHX1, LIF, OSR1, PAX2, PAX8, PRKX, PROM1, STAT1, WWTR1, YAP1

Link: http://amigo.geneontology.org/amigo/term/GO:2000696
